Gene list: gli2
Species: Homo sapiens
Database: Harmonizome dataset GeneRIF Biological Term Annotations
Description: GLI family zinc finger 2. This gene encodes a protein which belongs to the C2H2-type zinc finger protein subclass of the Gli family. Members of this subclass are characterized as transcription factors which bind DNA through zinc finger motifs. These motifs contain conserved H-C links. Gli family zinc finger proteins are mediators of Sonic hedgehog (Shh) signaling and they are implicated as potent oncogenes in the embryonal carcinoma cell. The protein encoded by this gene localizes to the cytoplasm and activates patched Drosophila homolog (PTCH) gene expression. It is also thought to play a role during embryogenesis. The encoded protein is associated with several phenotypes- Greig cephalopolysyndactyly syndrome, Pallister-Hall syndrome, preaxial polydactyly type IV, postaxial polydactyly types A1 and B. [provided by RefSeq, Jul 2008] (NCBI Entrez Gene Database, 2736)
Set type: biological term
Association: gene-biological term associations from literature-supported statements describing functions of genes
Measurement: association by literature curation

Genes (31):
- AKT1 (AKT serine/threonine kinase 1)
- AR (androgen receptor)
- BMP4 (bone morphogenetic protein 4)
- BTRC (beta-transducin repeat containing E3 ubiquitin protein ligase)
- CCL5 (C-C motif chemokine ligand 5)
- CCNE1 (cyclin E1)
- CDH1 (cadherin 1)
- CDKN2A (cyclin dependent kinase inhibitor 2A)
- CFLAR (CASP8 and FADD like apoptosis regulator)
- FOXE1 (forkhead box E1)
- FOXM1 (forkhead box M1)
- FST (follistatin)
- GLI1 (GLI family zinc finger 1)
- GLI2 (GLI family zinc finger 2)
- GLI3 (GLI family zinc finger 3)
- IL6 (interleukin 6)
- INHBA (inhibin subunit beta A)
- MITF (melanocyte inducing transcription factor)
- NANOG (Nanog homeobox)
- NFKBIA (NFKB inhibitor alpha)
- PIK3CA (phosphatidylinositol-4,5-bisphosphate 3-kinase catalytic subunit alpha)
- PTCH1 (patched 1)
- RELA (RELA proto-oncogene, NF-kB subunit)
- SHH (sonic hedgehog signaling molecule)
- SMAD3 (SMAD family member 3)
- SMO (smoothened, frizzled class receptor)
- SOCS1 (suppressor of cytokine signaling 1)
- TGFB1 (transforming growth factor beta 1)
- TNFSF10 (TNF superfamily member 10)
- TP63 (tumor protein p63)
- ZEB1 (zinc finger E-box binding homeobox 1)
